microRNA set: SCAMP2
Species: Homo sapiens
Database: miEAA, NPInter mature

microRNAs (32):
hsa-miR-106a-3p hsa-miR-106b-3p hsa-miR-1207-3p hsa-miR-1231 hsa-miR-124-3p hsa-miR-1253 hsa-miR-1285-3p hsa-miR-1301-3p hsa-miR-1321 hsa-miR-17-3p hsa-miR-185-3p hsa-miR-20a-3p hsa-miR-20b-3p hsa-miR-23a-3p hsa-miR-31-3p hsa-miR-3173-3p hsa-miR-3175 hsa-miR-331-3p hsa-miR-4306 hsa-miR-4308 hsa-miR-485-3p hsa-miR-506-3p hsa-miR-519a-3p hsa-miR-519b-3p hsa-miR-519c-3p
hsa-miR-519d-3p hsa-miR-526b-3p hsa-miR-612 hsa-miR-744-3p hsa-miR-765 hsa-miR-93-3p hsa-miR-940
